Organism: Candida dubliniensis CD36
Source: Gene Ontology annotations
Aspect: molecular function
Evidence codes: IEA electronic annotation

Genes annotated directly: enables, IEA (11):
SAP7, SAP10, SAP2, SAP4, APR1, SAP3, SAP99, SAP1, SAP8, SAP98, SAP30

GO term: aspartic-type endopeptidase activity
Catalysis of the hydrolysis of internal, alpha-peptide bonds in a polypeptide chain by a mechanism in which a water molecule bound by the side chains of aspartic residues at the active center acts as a nucleophile.
Identifier: GO:0004190
Synonyms: aspartic endopeptidase activity
Parent terms: is a endopeptidase activity; is a aspartic-type peptidase activity
